TG(22:1(13Z)/18:3(6Z,9Z,12Z)/20:3n6)
Homo sapiens, Harmonizome dataset HMDB Metabolites of Enzymes

Link: http://www.hmdb.ca/metabolites/HMDB51685
Set type: metabolite
Association: protein-metabolite associations by manual literature curation
Measurement: association by literature curation

Genes (34):
- APOA1 (apolipoprotein A1)
- APOA4 (apolipoprotein A4)
- APOA5 (apolipoprotein A5)
- APOB (apolipoprotein B)
- APOC3 (apolipoprotein C3)
- APOE (apolipoprotein E)
- CD36 (CD36 molecule (CD36 blood group))
- CEL (carboxyl ester lipase)
- CES1 (carboxylesterase 1)
- CETP (cholesteryl ester transfer protein)
- CPT1A (carnitine palmitoyltransferase 1A)
- CPT1B (carnitine palmitoyltransferase 1B)
- CPT2 (carnitine palmitoyltransferase 2)
- DGAT1 (diacylglycerol O-acyltransferase 1)
- DGAT2 (diacylglycerol O-acyltransferase 2)
- LIPA (lipase A, lysosomal acid type)
- LIPC (lipase C, hepatic type)
- LIPE (lipase E, hormone sensitive type)
- LIPF (lipase F, gastric type)
- LIPG (lipase G, endothelial type)
- LPL (lipoprotein lipase)
- MGLL (monoglyceride lipase)
- MOGAT1 (monoacylglycerol O-acyltransferase 1)
- MOGAT2 (monoacylglycerol O-acyltransferase 2)
- MOGAT3 (monoacylglycerol O-acyltransferase 3)
- MTTP (microsomal triglyceride transfer protein)
- P4HB (prolyl 4-hydroxylase subunit beta)
- PLB1 (phospholipase B1)
- PNLIP (pancreatic lipase)
- PNLIPRP1 (pancreatic lipase related protein 1)
- PNLIPRP2 (pancreatic lipase related protein 2 (gene/pseudogene))
- PNPLA3 (patatin like domain 3, 1-acylglycerol-3-phosphate O-acyltransferase)
- PNPLA4 (patatin like domain 4, phospholipase and triacylglycerol lipase)
- SLC27A1 (solute carrier family 27 member 1)
